microRNA set: NONHSAG052771
Species: Homo sapiens
Database: miEAA, NPInter mature

microRNAs (2):
hsa-miR-221-3p hsa-miR-324-3p
